# NEUROG1 (neurogenin 1)

Organism: Homo sapiens
Source: ChEA3 tissue library, adipose
Content: genes co-expressed with the factor in samples of this tissue

Co-expressed genes (300):
OR14J1 LCN9 OR7G2 CTB-88F18.2 RP11-605F14.2 USP17L13 OR5F1 IFNL3 ZNF70P1 RP11-424E7.3 ABCD1P2 KRTAP10-9 OPN1MW2 SIGLEC31P IGFL1 HM190170.1 OR4Q2 LRFN2 RP11-147B8.4 COL11A2P1 BPIFB3 AC124944.4 RTL4 TAS1R2 RSPH6A
PRM1 MTCYBP8 RP11-798K23.3 KLK6 ST6GALNAC2P1 CTD-3051L14.13 HTR1A OR7E129P SPANXN2 AC023491.2 SPDYE14 CYP2A7P1 PHOX2B CABP2 RCC2P3 OR2AT2P ANKRD60 TBC1D21 OR10H5 IQCF6 PRR21 NUTM1 RPSAP71 HRH3 AC018865.5
AC226150.3 AC006427.2 TBC1D3P2 GARIN6 LILRP1 CYP2A13 ZNF90P2 MYADML OR7E121P POM121L3P KRT16P3 DNAJB8 HSPB9 FOXG1 SPATA31E2P ESPNP LRTM2 ZIC3 RUFY4 PCNPP2 SPATA31E1 LL0XNC01-16G2.1 OR7E145P KLK3 SPATA31D3
CICP11 PRSS56 OR2Y1 C3P1 OR6C72P BASP1P1 C16orf96 LHFPL4 RP11-24M17.5 IGKV2-10 CT476828.20 HOMER2P2 UBTFL2 CYP2F1 RP11-375N15.1 OR4D8P AF146191.8 SPATA31B1P KRTAP10-11 RP11-216N14.5 OR8B8 GPR148 GOLGA6D AC009474.1 NXPH1
SKP1P3 KRTAP10-2 CACNG5 RP11-15D14.1 C19orf84 OR6B3 RP11-25D10.1 OR52L2P GPR32 ALG3P1 RP11-113D6.9 RP11-305F5.2 ACTL11P IFNL2 EEF1DP6 SIGLEC29P IGHV3-32 RP11-358N4.3 DBX1 VAX1 GOLGA8UP IMMP1LP2 MFRP U82671.8 RP11-404K5.2
SPATA31E3P GFY DUX4L19 MTND6P16 RP11-638L3.4 PLA2G2E RP11-1379J22.7 MAGEA4 ZNF652P1 RP11-126O22.5 KRT3 RP11-316M21.9 MAGEC3 RP11-420H19.2 RP11-638D14.1 TTC9B AC144838.3 RP11-168P6.2 DMBX1 AC069513.1 CYP11B2 OR7E59P SSX13P ECEL1P1 CT476828.21
CT476828.5 KRT17P4 RP4-682E18.1 AMHR2 PRR20A PRR20B PRR20D PRR20E EIF4E1B OR10AH1P RPIAP1 RP11-368M16.5 UPK2 CTC-327F10.1 RTP5 TP53TG3HP RP11-989E6.11 REXO1L6P AC018641.7 OPTC TBC1D3P3 CUX2 SSX4 SSX4B MTND2P7
DEFB121 HTR3C DEFT1P RAB28P4 DISP3 CLUHP11 GGTLC3 KLK2 AC073135.4 TMEM235 TMEM215 TTBK1 POU5F1P2 LL22NC03-48A11.14 OR51V1 KLF8P1 RP13-150K15.1 OR2T4 MTCO3P43 KRTAP10-10 CCDC182 PRAMEF22 SDR42E2 DDX11L1 RP11-260A9.1
CPNE6 SLC6A10P RP11-707M1.9 UGT1A13P OR5P3 GRK1 NAT16 TMEM95 IGFN1 KCNJ18 OR2G6 AC005255.6 ASB10 HTR1E GOLGA6L22 MAGEB4 DUX4L18 Z84721.4 NRG3 RP11-1023L17.2 RP11-173M1.3 OTOG CFAP99 AC027612.4 PADI6
OR4A42P DUOXA1 SACK1C OR1M1 TLX1 OR6M3P RP3-407E4.3 PNCK RCVRN RP11-439M15.1 KRTAP10-7 RP1-142F18.2 KCNC1 C20orf144 USP17L6P KRT127P AC105339.1 USP17L11 MAGEB1 BSX SRMP1 TLCD3B MED15P5 TPRX2 ONECUT3
MUCL3 RP11-169L17.5 PNMA5 OR2H1 ZDHHC22 RP11-823P9.3 U82695.5 ANHX B3GALT5 NMD3P2 RP11-98H4.1 TAAR5 RP11-98J23.1 RSPH10B2 RP11-690C23.5 RP11-104H15.12 FTHL18P RP11-163O19.11 KLK15 MUC6 CIMIP5 OR5AN1 TRIM60P16 DDX11L16 CYP8B1
RP1-53C18.3 MPIG6B DNM1P31 RP11-395C17.1 LPA C13orf42 CATSPER4 GRM4 FIMP1 RP11-285M22.2 GJB4 OR2J2 MTCO3P4 PRSS33 RP11-111A24.1 CPN1 RP11-44K6.5 IGFL1P2 TMEM91 ELOCP30 SLC12A3 TNFRSF13B OR10U1P HLA-DQB3 PRR36
